Gene set: abnormality of the nasal septum
Species: Homo sapiens
Database: Harmonizome dataset HPO Gene-Disease Associations
Description: An abnormality of the nasal septum. (Human Phenotype Ontology, HP_0000419)
Link: http://compbio.charite.de/hpoweb/showterm?id=HP:0000419
Set type: phenotype
Association: gene-phenotype associations by mapping disease genes to disease phenotypes
Measurement: association by data aggregation

Genes (10):
ARSL, CREBBP, FLNB, NF1, NOG, PTCH1, RPS6KA3, SIX3, TFAP2A, TGIF1
